# rno-miR-496-5p

Organism: Rattus norvegicus
Source: miRDB v6.0
Method: targets predicted by MirTarget, scored from 50 to 100; a score above 80 is most likely real

Predicted targets, score 80 to 90 (10):
- Alx3 (ALX homeobox 3)
- Atad2 (ATPase family, AAA domain containing 2)
- Camk2b (calcium/calmodulin-dependent protein kinase II beta)
- Ccdc190 (coiled-coil domain containing 190)
- Clca2 (chloride channel accessory 2)
- Dpp3 (dipeptidylpeptidase 3)
- Hspd1 (heat shock protein family D (Hsp60) member 1)
- Itga6 (integrin subunit alpha 6)
- Lrrc20 (leucine rich repeat containing 20)
- Rad23b (RAD23 nucleotide excision repair protein B)

Predicted targets, score 90 to 100 (11):
- Calhm5 (calcium homeostasis modulator family member 5)
- Ccl9 (C-C motif chemokine ligand 9)
- Il1a (interleukin 1 alpha)
- Kti12 (KTI12 chromatin associated)
- Nhlh2 (nescient helix loop helix 2)
- Npy1r (neuropeptide Y receptor Y1)
- Plod1 (procollagen-lysine, 2-oxoglutarate 5-dioxygenase 1)
- Ramac (RNA guanine-7 methyltransferase activating subunit)
- Reep6 (receptor accessory protein 6)
- Sntb1 (syntrophin, beta 1)
- Taf5 (TATA-box binding protein associated factor 5)
